GO term: eye photoreceptor cell development
Species: Homo sapiens
Database: Gene Ontology annotations
Description: Development of a photoreceptor, a sensory cell in the eye that reacts to the presence of light. They usually contain a pigment that undergoes a chemical change when light is absorbed, thus stimulating a nerve.
Identifier: GO:0042462
Parent terms: is a photoreceptor cell development; part of eye photoreceptor cell differentiation
Child terms with annotated genes: retinal rod cell development (6); retinal cone cell development (4)
Aspect: biological process
Evidence codes: IBA biological aspect of ancestor; IC inferred by curator; IEA electronic annotation; ISS sequence or structural similarity

Genes annotated directly (10):
- CEP290 (centrosomal protein 290): involved in, ISS PMID:16682973
- DZANK1 (double zinc ribbon and ankyrin repeat domains 1): acts upstream of or within, ISS | involved in, IBA
- MYO7A (myosin VIIA): involved in, IC PMID:8842737
- OLFM3 (olfactomedin 3): involved in, IEA
- RDH13 (retinol dehydrogenase 13): involved in, IBA
- RORB (RAR related orphan receptor B): involved in, ISS; IEA
- RPGR (retinitis pigmentosa GTPase regulator): involved in, ISS
- TH (tyrosine hydroxylase): involved in, ISS; IEA
- TULP1 (TUB like protein 1): involved in, ISS
- VEGFA (vascular endothelial growth factor A): involved in, ISS

Further genes annotated to more specific terms (7):
- BBS4 (Bardet-Biedl syndrome 4)
- CRB2 (crumbs cell polarity complex component 2)
- NRL (neural retina leucine zipper)
- RP1 (RP1 axonemal microtubule associated)
- SAMD11 (sterile alpha motif domain containing 11)
- SAMD7 (sterile alpha motif domain containing 7)
- THY1 (Thy-1 cell surface antigen)
